# HP_ADRENOCORTICAL_ABNORMALITY

Organism: Homo sapiens
Source: MSigDB 2026.2.Hs, Human Phenotype Ontology

Adrenocortical abnormality

Members (8):
ABCD1, CDKN1B, CDKN2B, GK, MEN1, PDE11A, PLXND1, PRKAR1A

Exact source: HP:0000849
